Relations of Saccharomyces cerevisiae ALG12 in curated interaction databases, through Pathway Commons

ALG12 interacts with ACO1 (IntAct) [PMID 16429126]; ADH1 (IntAct) [PMID 16429126]; ENO2 (IntAct) [PMID 16429126]; FAS1 (IntAct) [PMID 16429126]; NAB2 (BioGRID) [PMID 19840948]; PGK1 (IntAct) [PMID 16429126]; SSA1 (IntAct) [PMID 19536198]; SSA2 (IntAct) [PMID 16429126, 19536198]; XRN1 (IntAct) [PMID 16429126].